Organism: Homo sapiens
Source: Harmonizome dataset HPO Gene-Disease Associations
Set type: phenotype
Association: gene-phenotype associations by mapping disease genes to disease phenotypes
Measurement: association by data aggregation

Genes (8):
ATL1, NIPA1, PLP1, SOD1, SPAST, SPG11, SPG7, WASHC5

Gene list: degeneration of the lateral corticospinal tracts
Deterioration of the tissues of the lateral corticospinal tracts. (Human Phenotype Ontology, HP_0002314)
Link: http://compbio.charite.de/hpoweb/showterm?id=HP:0002314
